Organism: Homo sapiens
Source: Probes & Drugs

Targets (4):
- CHRNA3 (cholinergic receptor nicotinic alpha 3 subunit): antagonist
- CHRNB4 (cholinergic receptor nicotinic beta 4 subunit): other
- KCNH2 (potassium voltage-gated channel subfamily H member 2): biochemical pActivity 5.66
- OPRM1 (opioid receptor mu 1): agonist; drug target

Compound: Levacetylmethadol
